Disease: 46,XY sex reversal 8
Species: Xenopus tropicalis
Database: Alliance of Genome Resources disease annotations
Description: A 46 XY sex reversal characterized by an XY karyotype, phenotypically female genitalia and failure to develop secondary sexual characteristics at puberty including menstruation that has material basis in homozygous or compound heterozygous mutation in the AKR1C2 gene on chromosome 10p15.1.
Identifier: DOID:0111773
Synonyms: 46,XY DISORDER OF SEX DEVELOPMENT DUE TO TESTICULAR 17,20-DESMOLASE DEFICIENCY; male pseudohermaphroditism due to deficiency of testicular 17,20-desmolase; SRXY8; TDD
Parent terms: is a autosomal recessive disease; is a 46,XY complete gonadal dysgenesis
Evidence codes: IEA electronic annotation

Associated genes (9):
- akr1c2 (aldo-keto reductase family 1, member C2): implicated via orthology, IEA based on AKR1C2 (Hsa), AKR1C4 (Hsa)
- akr1c3 (aldo-keto reductase family 1, member C3): implicated via orthology, IEA based on AKR1C2 (Hsa), AKR1C4 (Hsa)
- akr1c4 (aldo-keto reductase family 1, member C4): implicated via orthology, IEA based on AKR1C2 (Hsa), AKR1C4 (Hsa)
- LOC100494522 (aldo-keto reductase family 1 member C1 homolog): implicated via orthology, IEA based on AKR1C2 (Hsa), AKR1C4 (Hsa)
- LOC101733893 (prostaglandin-E(2) 9-reductase-like): implicated via orthology, IEA based on AKR1C2 (Hsa), AKR1C4 (Hsa)
- LOC116406435 (aldo-keto reductase family 1 member C15-like): implicated via orthology, IEA based on AKR1C2 (Hsa), AKR1C4 (Hsa)
- LOC116409681 (aldo-keto reductase family 1 member C15-like): implicated via orthology, IEA based on AKR1C2 (Hsa), AKR1C4 (Hsa)
- LOC734139 (novel aldo-keto reductase family 1 c (akr1c) protein): implicated via orthology, IEA based on AKR1C2 (Hsa), AKR1C4 (Hsa)
- XB5895996 (provisional ortholog of carbonyl reductase 1): implicated via orthology, IEA based on AKR1C4 (Hsa)
